# CHOP_cell

Organism: Homo sapiens
Source: Enrichr library Jensen TISSUES
Set type: genes or proteins expressed in a tissue or cell type
Resource: http://tissues.jensenlab.org/

Genes (14):
- ASAH2 (N-acylsphingosine amidohydrolase 2)
- CHN2 (chimerin 2)
- DDIT3 (DNA damage inducible transcript 3)
- GRPR (gastrin releasing peptide receptor)
- HSD11B1 (hydroxysteroid 11-beta dehydrogenase 1)
- HSD11B1L (hydroxysteroid 11-beta dehydrogenase 1 like)
- HSD11B2 (hydroxysteroid 11-beta dehydrogenase 2)
- HSD17B11 (hydroxysteroid 17-beta dehydrogenase 11)
- HSD17B6 (hydroxysteroid 17-beta dehydrogenase 6)
- LCTL (lactase like)
- NMB (neuromedin B)
- SELP (selectin P)
- SELPLG (selectin P ligand)
- UGT8 (UDP glycosyltransferase 8)
